microRNA set: caveolin-mediated endocytosis (GO:0072584)
Species: Rattus norvegicus
Database: miEAA, GO Annotations indirect mature

microRNAs (1):
- rno-miR-290
